Meriones shawi: curated Gene Ontology annotations
Source: UniProt-GOA
Evidence codes: ISS sequence or structural similarity

cytochrome-c oxidase activity (molecular function, GO:0004129)
- MT-CO2 (Cytochrome c oxidase subunit 2): enables, ISS; contributes to, ISS

mitochondrial inner membrane (cellular component, GO:0005743)
- MT-CO2: located in, ISS

respiratory chain complex IV (cellular component, GO:0045277)
- MT-CO2: part of, ISS
